Organism: Homo sapiens
Source: Probes & Drugs

Targets (15):
- ALOX5 (arachidonate 5-lipoxygenase): biochemical pActivity 6.66; cellular pActivity 7.89
- NFKB1 (nuclear factor kappa B subunit 1): cellular pActivity 4.53
- MMP9 (matrix metallopeptidase 9): cellular pActivity 4.71
- RELA (RELA proto-oncogene, NF-kB subunit): cellular pActivity 4.53
- PTGS2 (prostaglandin-endoperoxide synthase 2): biochemical pActivity 5.01
- ALOX12 (arachidonate 12-lipoxygenase, 12S type): biochemical pActivity 5.14
- PRKCD (protein kinase C delta): biochemical pActivity 4.83
- CAMK2A (calcium/calmodulin dependent protein kinase II alpha): biochemical pActivity 5.52
- STAT3 (signal transducer and activator of transcription 3): cellular pActivity 4.79
- MAPT (microtubule associated protein tau): cellular pActivity 4.47
- PRKCQ (protein kinase C theta): biochemical pActivity 5.14
- PRKCE (protein kinase C epsilon): biochemical pActivity 4.73
- APP (amyloid beta precursor protein): cellular pActivity 5.06
- KDR (kinase insert domain receptor): biochemical pActivity 5.29
- NFKB2 (nuclear factor kappa B subunit 2): cellular pActivity 4.53

Compound: CURCUMIN PYRAZOLE
